Transcription factor: RREB1 (ras responsive element binding protein 1)
Species: Homo sapiens
Database: ChEA3 tissue library, prostate
Content: genes co-expressed with the factor in samples of this tissue

Co-expressed genes (300):
SPDYE16, ARID1B, KMT2D, RP11-188C12.2, TNRC6B, KDM4B, BBS5, VPS53, POLR2J3, C2CD3, ZZEF1, PROB1, HDAC4, TNS1, CFLAR, C15orf40, HECTD4, TACC2, METTL21A, ATXN1, PIGL, EP300, AKNA, CICP14, SIPA1L3,
KMT2C, ZNF814, SLC27A1, PLEKHM1P1, PNPLA7, SHANK2, ANO7, KIF13B, EHMT1, GREB1, SPDYE2, CSPG4P12, ZNF532, ZBTB16, SNED1, WDR27, RNF213, DIP2A, TRAPPC12, IRGQ, SETBP1, CDKL5, RASEF, KLHL29, FOXK1,
SRRM2, INSR, SMG1P1, MECP2, EVC, RP11-192H23.4, SLC22A20P, TCF7, SLC22A23, LRCH3, KANSL1, RAB11FIP1P1, FARP1, RP11-5A19.5, CUX2, NPIPB4, EFCAB12, MZF1, ZNF875, NUTM2G, PPP1R13B, LA16C-431H6.6, ENOSF1, UBAP1L, DTX2P1,
HOOK3, ZNF445, SMG1P3, MLLT6, PRR34, GARRE1, AFF1, VPS13D, TRANK1, UTRN, BICRA, CHST12, LENG8, MACF1, KATNIP, SMG1P4, ASPG, TEP1, SYNE1, DNHD1, CARINH, GTF2IRD2, CREBBP, DPY19L2P2, NR4A1,
RP11-10O17.1, TRIM56, DOP1B, FBXL20, RP11-274B21.1, SLC22A5, RBM47, WTIP, CREB3L2, GK5, WDFY3, AL136097.1, SMG1, CRACR2A, TNRC18, BLTP1, MTMR3, NHSL2, ZNF587, EP400, AAK1, LPP, MLYCD, TSSC2, CIITA,
CLEC16A, PSMG4, DNAH1, STARD9, MYO15B, SNRNP70, CGNL1, SEC16A, HIPK2, PTPRS, CLMN, CCDC125, URB1, ZNF609, VMAC, PHF21B, NWD1, ZBTB20, ZNF841, SMG6, ARHGAP8, AFDN, SDK2, SPDYE5, DDX17,
TSHZ2, MNT, SMAD2, PAPPA, SORBS2, L3MBTL1, KMT2A, FAM120B, CBFA2T2, RGPD5, ZKSCAN1, MCF2L, PCSK7, LRP1, MIDEAS, ACSF3, RP11-124L9.2, ACOT11, SYT7, RILPL2, ZNF587B, RP11-216M21.1, MRTFB, AP000347.2, RBM33,
MPDZ, MAML3, SAMD4B, AC009060.1, AHNAK, PARD3B, AC004813.1, MRNIP, ZNF483, MBD5, REV3L, ATXN7, STAG3, SEMA4D, NT5DC3, ZFP36, SIK2, ATXN3, ANKMY1, PHYKPL, BOC, SSBP2, UNC80, MAU2, HIC1,
ATXN2, PDZRN3, SMG1P7, CACNA1C, BIRC6, UBN2, DIP2C-AS1, PPP1R12B, OPA3, PEX26, FAM241A, PCDHGA6, PCDHGA11, FRMD4A, PGPEP1, MYO1F, TET3, OGG1, HELB, SZT2, ASH1L, MDM4, PER2, PEAK1, ZNF462,
LRRC4, ZNF417, AKAP13, ZNF562, RP11-452D2.2, LRRC37A3, TTLL3, KIAA1671, NKD1, GLB1L3, ZHX2, LARGE1, INO80D, SPATA31G1, ZNF333, ZNF264, SATB1, COL4A4, AOPEP, CHD6, ERVW-1, ACACB, ALMS1, GTPBP1, ZNF506,
STAG3L3, SHPRH, TET2, FBXL8, BCAS3, SHROOM4, KALRN, CNKSR3, ZNF552, LONRF2, RP11-308D16.2, SYNPO2, SRCAP, FAM221A, ALG11, AC073333.1, TRPM4, MAML2, TPCN2, TCAF2, TBC1D8, KIAA1217, ZNF407, PLIN5, RP11-848G14.5,
SLC35E3, SYTL4, TMEM63A, ANKRD44, TRRAP, TNRC6C, GTF2IRD2B, HLA-DQA1, SLC37A2, SETD1B, AUTS2, EXOSC6, ECHDC2, UNC5C, MAVS, TSC1, NFIC, PIEZO2, DMD, PBX1, CLK3, FLCN, KLK4, USF3, PKD1P6
